cancer
Homo sapiens, DISEASES (Jensen lab), knowledge channel; confidence from 1 to 5

A disease of cellular proliferation that is malignant and primary, characterized by uncontrolled cellular proliferation, local cell invasion and metastasis.

Identifier: DOID:162
Synonyms: cancers; malignant neoplasm; malignant tumor; primary cancer
Parent terms: is a disease of cellular proliferation
Child terms with annotated genes: organ system cancer (217); cell type cancer (100)

Genes annotated directly (6):
- ACTB (actin beta): confidence 2, AmyCo
- ACTG1 (actin gamma 1): confidence 2, AmyCo
- KRT1 (keratin 1): confidence 3, AmyCo | confidence 4, AmyCo
- KRT14 (keratin 14): confidence 3, AmyCo | confidence 4, AmyCo
- KRT5 (keratin 5): confidence 3, AmyCo | confidence 4, AmyCo
- LGALS7 (galectin 7): confidence 2, AmyCo

Genes annotated directly: confidence 4, UniProtKB-KW (263):
AFDN, AFF1, AFF4, AGAP2, AGR2, AKAP13, AKIP1, AKT2, AMBRA1, APC, ARHGAP26, ARHGEF12, ARHGEF5, ASPSCR1, AURKA, AXIN1, AXL, BANP, BAX, BCAS3, BCAS4, BCL10, BCL2, BCL3, BCL6,
BCL9, BMI1, BRCC3, BRD7, BRMS1, BTG1, BUB1B, C10orf90, CARS1, CAVIN3, CBL, CCAR2, CCDC6, CCN4, CCNL1, CDKN1B, CDT1, CEACAM5, CEACAM6, CHD5, CMC4, CREB3L2, CRK, CSF1R, CSNK2A3,
CTCF, CYLD, DAB2, DAB2IP, DCC, DCUN1D1, DDIT3, DDX6, DEK, DNAJC27, DOCK4, ECT2, ELF4, ELL, ENTPD5, EPS15, ETS1, ETS2, ETV6, EVI2A, EVI2B, FAM3C, FCGR2B, FER, FES,
FGF3, FGF4, FGF5, FGF6, FGR, FOS, FOXO1, FOXO3, FOXO4, FRAT1, FRK, FSTL3, FYN, FYRD1, GAS7, GFI1B, GLI1, GMPS, GPS2, GSDME, HCK, HIC1, HIF3A, HLF, HMGA2,
HOPX, HOXA9, IL2, ING1, ING4, JAZF1, JUN, KAT6A, KCTD11, KCTD21, KCTD6, KDSR, KIF20B, LCK, LETMD1, LGR6, LHX4, LIMD1, LIN9, LMO2, LYL1, LYN, MAFB, MAS1, MCC,
MCF2, MCF2L, MECOM, MERTK, MFHAS1, MLH1, MLLT1, MLLT10, MLLT11, MLLT3, MLLT6, MOS, MRTFA, MSH2, MTCP1, MYB, MYC, NCKIPSD, NCOA1, NCOA4, NDRG2, NET1, NEURL1, NF2, NFKB2,
NKX3-1, NPRL2, NR4A3, NSD1, NSD2, NSD3, NTRK1, NUP214, OLIG2, PAF1, PARK7, PATZ1, PAX3, PAX5, PAX7, PBX1, PCM1, PDCD4, PDGFD, PDGFRB, PHB1, PICALM, PIM1, PIM2, PIM3,
PLAG1, PNN, POU2AF1, PRC1, PRCC, PRKCA, PRKCD, PRKCI, PTCH1, PTTG1, PTTG2, PYCARD, RAB8A, RARB, RASSF5, RBM15, RBMX, RECK, REL, RHOA, RNF213, RRAS2, RUFY3, SACK1A, SACK1B,
SACK1D, SALL4, SEC31A, SET, SETD2, SH3GL1, SIRT4, SIRT6, SKI, SPECC1, SPI1, SRC, SS18, SSX1, SSX2, SSX2B, STIL, STYK1, SUFU, SUZ12, TAF15, TAL1, TAL2, TBC1D3, TCF3,
TCHP, TCL1A, TCL1B, TCTA, TFE3, TFG, TFPT, TLX1, TNFRSF17, TOP1, TP73, TPM3, TPR, TRIM24, TRIM27, TRIM37, TSC2, TXNIP, URI1, USP4, USP6, VAV1, VHL, WDR11, WNT1,
WNT3, WWOX, WWTR1, XAF1, XBP1, YAP1, YES1, ZBTB7C, ZFYVE19, ZMYND11, ZMYND8, ZNF320, ZNF521

Genes annotated directly: confidence 5, MedlinePlus (145):
- AADAC (arylacetamide deacetylase)
- AAMP (angio associated migratory cell protein)
- AANAT (aralkylamine N-acetyltransferase)
- AARS1 (alanyl-tRNA synthetase 1)
- ABCA3 (ATP binding cassette subfamily A member 3)
- ABCB7 (ATP binding cassette subfamily B member 7)
- AMER1 (APC membrane recruitment protein 1)
- AR (androgen receptor)
- ARID1A (AT-rich interaction domain 1A)
- ASIP (agouti signaling protein)
- ATM (ATM serine/threonine kinase)
- BAP1 (BRCA1 associated deubiquitinase 1)
- BARD1 (BRCA1 associated RING domain 1)
- BRIP1 (BRCA1 interacting DNA helicase 1)
- CALR (calreticulin)
- CASP8 (caspase 8)
- CCNE1 (cyclin E1)
- CD82 (CD82 molecule)
- CDH1 (cadherin 1)
- CDK10 (cyclin dependent kinase 10)
- CDK4 (cyclin dependent kinase 4)
- CDK6 (cyclin dependent kinase 6)
- CDKN1A (cyclin dependent kinase inhibitor 1A)
- COL1A1 (collagen type I alpha 1 chain)
- CREBBP (CREB binding lysine acetyltransferase)
- CTLA4 (cytotoxic T-lymphocyte associated protein 4)
- CTNNA1 (catenin alpha 1)
- CTNNB1 (catenin beta 1)
- CXCR4 (C-X-C motif chemokine receptor 4)
- CYP19A1 (cytochrome P450 family 19 subfamily A member 1)
- DDR2 (discoidin domain receptor tyrosine kinase 2)
- DGCR8 (DGCR8 microprocessor complex subunit)
- DLEC1 (DLEC1 cilia and flagella associated protein)
- DROSHA (drosha ribonuclease III)
- EGF (epidermal growth factor)
- EHBP1 (EH domain binding protein 1)
- ELF3 (E74 like ETS transcription factor 3)
- EP300 (EP300 lysine acetyltransferase)
- ERBB2 (erb-b2 receptor tyrosine kinase 2)
- ERBB3 (erb-b2 receptor tyrosine kinase 3)
- ETV4 (ETS variant transcription factor 4)
- EZH2 (enhancer of zeste 2 polycomb repressive complex 2 subunit)
- FAT1 (FAT atypical cadherin 1)
- FCRL4 (Fc receptor like 4)
- FEV (FEV transcription factor, ETS family member)
- FGFR3 (fibroblast growth factor receptor 3)
- FGFR4 (fibroblast growth factor receptor 4)
- FIP1L1 (factor interacting with PAPOLA and CPSF1)
- GNMT (glycine N-methyltransferase)
- H19 (H19 imprinted maternally expressed transcript)
- HERC2 (HECT and RLD domain containing E3 ubiquitin protein ligase 2)
- HNF1B (HNF1 homeobox B)
- HOXB13 (homeobox B13)
- IDH1 (isocitrate dehydrogenase (NADP(+)) 1)
- IDH2 (isocitrate dehydrogenase (NADP(+)) 2)
- IGF2 (insulin like growth factor 2)
- IRF4 (interferon regulatory factor 4)
- ITGA6 (integrin subunit alpha 6)
- KDM6A (lysine demethylase 6A)
- KEAP1 (kelch like ECH associated protein 1)
- KIF1B (kinesin family member 1B)
- KITLG (KIT ligand)
- KLF6 (KLF transcription factor 6)
- KMT2B (lysine methyltransferase 2B)
- KMT2C (lysine methyltransferase 2C)
- KMT2D (lysine methyltransferase 2D)
- LAMA2 (laminin subunit alpha 2)
- LIG4 (DNA ligase 4)
- LRP2 (LDL receptor related protein 2)
- LSP1 (lymphocyte specific protein 1)
- MAD1L1 (mitotic arrest deficient 1 like 1)
- MAP2K1 (mitogen-activated protein kinase kinase 1)
- MAP3K1 (mitogen-activated protein kinase kinase kinase 1)
- MC1R (melanocortin 1 receptor)
- MED12 (mediator complex subunit 12)
- MITF (melanocyte inducing transcription factor)
- MPL (MPL proto-oncogene, thrombopoietin receptor)
- MRE11 (MRE11 double strand break repair nuclease)
- MSMB (microseminoprotein beta)
- MSR1 (macrophage scavenger receptor 1)
- MTAP (methylthioadenosine phosphorylase)
- MX2 (MX dynamin like GTPase 2)
- MYD88 (MYD88 innate immune signal transduction adaptor)
- MYH7B (myosin heavy chain 7B)
- NBN (nibrin)
- NDC80 (NDC80 kinetochore complex component)
- NOTCH1 (notch receptor 1)
- NRG1 (neuregulin 1)
- NUMA1 (nuclear mitotic apparatus protein 1)
- OCA2 (OCA2 melanosomal transmembrane protein)
- OPCML (opioid binding protein/cell adhesion molecule like)
- ORAI1 (ORAI calcium release-activated calcium modulator 1)
- PCDHA13 (protocadherin alpha 13)
- PCNT (pericentrin)
- PEG3 (paternally expressed 3)
- PHOX2B (paired like homeobox 2B)
- PIGU (phosphatidylinositol glycan anchor biosynthesis class U)
- PLA2G6 (phospholipase A2 group VI)
- PLXNB1 (plexin B1)
- POT1 (protection of telomeres 1)
- POU6F2 (POU class 6 homeobox 2)
- PPP2R1B (protein phosphatase 2 scaffold subunit Abeta)
- PRKN (parkin RBR E3 ubiquitin protein ligase)
- PTPN3 (protein tyrosine phosphatase non-receptor type 3)
- PWWP3A (PWWP domain containing 3A, DNA repair factor)
- RAC1 (Rac family small GTPase 1)
- RAD50 (RAD50 double strand break repair protein)
- RAD51 (RAD51 recombinase)
- RAD51C (RAD51 paralog C)
- RAD51D (RAD51 paralog D)
- RADIL (Rap associating with DIL domain)
- RB1 (RB transcriptional corepressor 1)
- REST (RE1 silencing transcription factor)
- RHOB (ras homolog family member B)
- RIT1 (Ras like without CAAX 1)
- RNASEL (ribonuclease L)
- RNF43 (ring finger protein 43)
- ROBO2 (roundabout guidance receptor 2)
- SDHA (succinate dehydrogenase complex flavoprotein subunit A)
- SDHB (succinate dehydrogenase complex iron sulfur subunit B)
- SDHC (succinate dehydrogenase complex subunit C)
- SDHD (succinate dehydrogenase complex subunit D)
- SLC2A4 (solute carrier family 2 member 4)
- SLC45A2 (solute carrier family 45 member 2)
- SMAD4 (SMAD family member 4)
- SMARCA4 (SWI/SNF related BAF chromatin remodeling complex subunit ATPase 4)
- SPTAN1 (spectrin alpha, non-erythrocytic 1)
- SRD5A2 (steroid 5 alpha-reductase 2)
- STAG2 (STAG2 cohesin complex component)
- STAT3 (signal transducer and activator of transcription 3)
- STAT5B (signal transducer and activator of transcription 5B)
- STIM1 (stromal interaction molecule 1)
- STK11 (serine/threonine kinase 11)
- TBXT (T-box transcription factor T)
- TERT (telomerase reverse transcriptase)
- TGFBR1 (transforming growth factor beta receptor 1)
- THPO (thrombopoietin)
- TOX3 (TOX high mobility group box family member 3)
- TPCN2 (two pore segment channel 2)
- TYR (tyrosinase)
- TYRP1 (tyrosinase related protein 1)
- WRN (WRN RecQ like helicase)
- XRCC2 (X-ray repair cross complementing 2)
- XRCC3 (X-ray repair cross complementing 3)
- ZFHX3 (zinc finger homeobox 3)

Genes annotated directly: confidence 5, MedlinePlus | confidence 4, UniProtKB-KW (61):
ABL1, AKT1, ALK, ARAF, BCR, BRAF, BRCA1, BRCA2, CBFB, CCND1, CDC73, CDKN2A, CHEK2, EGFR, ELAC2, EPHB2, ERG, ETV1, EWSR1, FGFR2, FLI1, FLT3, FUS, GNAS, HRAS,
IRF1, JAK2, KIT, KMT2A, KRAS, LMO1, MAF, MAP3K8, MDM2, MET, MXI1, MYCN, MYH11, NF1, NPM1, NRAS, PALB2, PBRM1, PDGFB, PDGFRA, PIK3CA, PML, PTEN, RAF1, RARA,
RASSF1, RET, ROS1, RUNX1, RUNX1T1, SMARCB1, TET2, TP53, TSC1, WT1, ZBTB16

Genes annotated directly: confidence 4, AmyCo (8):
- CHGB (chromogranin B)
- CALCA (calcitonin related polypeptide alpha)
- APOA4 (apolipoprotein A4)
- APCS (amyloid P component, serum)
- SAA1 (serum amyloid A1)
- APOE (apolipoprotein E)
- CALCB (calcitonin related polypeptide beta)
- SAA2 (serum amyloid A2)

Further genes annotated to more specific terms (13):
- TBXAS1 (thromboxane A synthase 1)
- SLC40A1 (solute carrier family 40 member 1)
- LZTR1 (leucine zipper like post translational regulator 1)
- TRNT1 (tRNA nucleotidyl transferase 1)
- GLI3 (GLI family zinc finger 3)
- PIGA (phosphatidylinositol glycan anchor biosynthesis class A)
- PAX6 (paired box 6)
- B2M (beta-2-microglobulin)
- BDNF (brain derived neurotrophic factor)
- PIGT (phosphatidylinositol glycan anchor biosynthesis class T)
- DICER1 (dicer 1, ribonuclease III)
- ALAS2 (5'-aminolevulinate synthase 2)
- PRL (prolactin)
